# open form four-way junction DNA binding (GO:0000401)

Organism: Rattus norvegicus
Source: miEAA, GO Annotations indirect mature

microRNAs (1):
rno-miR-141-3p
